Organism: Mus musculus (genes given as human orthologs)
Source: Harmonizome dataset MPO Gene-Phenotype Associations
Set type: phenotype
Association: gene-phenotype associations from phenotyping studies of knockout mice
Measurement: association by various assays depending on phenotype

Genes (12):
VEGFA, EEF1A2, GLRB, DYNC1H1, PITPNA, KIF1B, CLN8, CACNA1S, TTPA, PLA2G6, OLIG2, CDK5

Gene list: abnormal spinal cord ventral horn morphology
any structural anomaly of the ventral grey column of the spinal cord (Mammalian Phenotype Ontology, MP_0005112)
Link: http://www.informatics.jax.org/searches/Phat.cgi?id=MP:0005112
